GO term: metal-dependent deubiquitinase activity
Species: Xenopus tropicalis
Database: Gene Ontology annotations
Description: An metal-dependent isopeptidase activity that cleaves ubiquitin from a target protein to which it is conjugated.
Identifier: GO:0140492
Synonyms: metal-dependent ubiquitin-like hydrolase activity; metal-dependent ubiquitinyl-like hydrolase activity
Parent terms: is a metallopeptidase activity; is a deubiquitinase activity
Aspect: molecular function
Evidence codes: IBA biological aspect of ancestor; IEA electronic annotation; ISS sequence or structural similarity

Genes annotated directly (5):
- brcc3 (BRCA1/BRCA2-containing complex subunit 3): enables, ISS
- eif3f (eukaryotic translation initiation factor 3 subunit F): enables, IBA
- psmd14 (proteasome 26S subunit, non-ATPase 14): enables, IBA
- stambp (STAM binding protein): enables, IEA
- stambpl1 (STAM binding protein like 1): enables, IEA
